# scleritis

Organism: Homo sapiens
Source: Rat Genome Database disease ontology annotations
Evidence codes: IAGP association of genotype and phenotype; IMP mutant phenotype

Refers to any inflammation of the sclera including episcleritis, a benign condition affecting only the episclera, which is generally short-lived and easily treated. Classic scleritis, on the other hand, affects deeper tissue and is characterized by higher rates of visual acuity loss and even mortality, particularly in necrotizing form. Its characteristic symptom is severe and general head pain. Scleritis has also been associated with systemic collagen disease. Etiology is unknown but is thought to involve a local immune response. Treatment is difficult and includes administration of anti-inflammatory and immunosuppressive agents such as corticosteroids. Inflammation of the sclera may also be secondary to inflammation of adjacent tissues, such as the conjunctiva.

Genes annotated directly (2):
- DNASE1L3 (deoxyribonuclease 1L3): IAGP from ClinVar PMID:25741868
- TNF (tumor necrosis factor): IMP PMID:23177360

Identifier: DOID:13452
Synonyms: episcleritis; necrotizing scleritis
Parent terms: is a scleral disease
